# phosphatidylinositol-3,4,5-trisphosphate binding

Organism: Homo sapiens
Source: Gene Ontology annotations
Aspect: molecular function
Evidence codes: IBA biological aspect of ancestor; IDA direct assay; IEA electronic annotation; ISS sequence or structural similarity

Binding to phosphatidylinositol-3,4,5-trisphosphate, a derivative of phosphatidylinositol in which the inositol ring is phosphorylated at the 3', 4' and 5' positions.

Genes annotated directly (37):
- ARAP3 (ArfGAP with RhoGAP domain, ankyrin repeat and PH domain 3): enables, IDA PMID:11804589; IEA; IBA
- OGT (O-linked N-acetylglucosamine (GlcNAc) transferase): enables, IDA PMID:18288188
- ZFYVE1 (zinc finger FYVE-type containing 1): enables, IDA PMID:11804589; IBA
- PHLDA3 (pleckstrin homology like domain family A member 3): enables, IDA PMID:19203586
- ARAP2 (ArfGAP with RhoGAP domain, ankyrin repeat and PH domain 2): enables, IDA PMID:11804589; IEA; IBA
- DNM1 (dynamin 1): enables, IDA PMID:9765310
- RAG2 (recombination activating 2): enables, ISS; IEA
- FCHSD2 (FCH and double SH3 domains 2): enables, IDA PMID:29887380
- FERMT2 (FERM domain containing kindlin 2): enables, IDA PMID:21325030; IDA PMID:22030399
- ANXA8 (annexin A8): enables, IDA PMID:16638567
- DAPP1 (dual adaptor of phosphotyrosine and 3-phosphoinositides 1): enables, IDA PMID:11001876
- JPH2 (junctophilin 2): enables, IDA PMID:24001019
- CYTH3 (cytohesin 3): enables, IDA PMID:23940353; IDA PMID:9742223; IEA
- ZFYVE16 (zinc finger FYVE-type containing 16): enables, IDA PMID:11433298
- IQGAP2 (IQ motif containing GTPase activating protein 2): enables, IDA PMID:22493426; IEA
- PIRT (phosphoinositide interacting regulator of transient receptor potential channels): enables, IEA
- KIF16B (kinesin family member 16B): enables, IDA PMID:15882625; IDA PMID:17641687
- IQGAP1 (IQ motif containing GTPase activating protein 1): enables, IDA PMID:22493426; IEA
- HCN1 (hyperpolarization activated cyclic nucleotide gated potassium channel 1): enables, IEA
- PLEKHB2 (pleckstrin homology domain containing B2): enables, IDA PMID:11001876
- MAPKAP1 (MAPK associated protein 1): enables, IDA PMID:17303383; IDA PMID:26293922
- COMMD1 (copper metabolism domain containing 1): enables, IDA PMID:18940794
- ADAP2 (ArfGAP with dual PH domains 2): enables, IDA PMID:14690521; IBA; IEA
- WASHC2C (WASH complex subunit 2C): enables, IDA PMID:20498093
- AKT1 (AKT serine/threonine kinase 1): enables, IDA PMID:19203586
- ADAP1 (ArfGAP with dual PH domains 1): enables, IBA; IEA
- NRGN (neurogranin): enables, IEA
- HIP1R (huntingtin interacting protein 1 related): enables, IDA PMID:14732715
- MYO1G (myosin IG): enables, ISS; IEA
- OBSCN (obscurin, cytoskeletal calmodulin and titin-interacting RhoGEF): enables, IDA PMID:28826662
- BTK (Bruton tyrosine kinase): enables, IDA PMID:17823121
- RACGAP1 (Rac GTPase activating protein 1): enables, IDA PMID:23235882
- FUNDC2 (FUN14 domain containing 2): enables, IDA PMID:29786068
- MYO10 (myosin X): enables, ISS; IBA
- ARAP1 (ArfGAP with RhoGAP domain, ankyrin repeat and PH domain 1): enables, IDA PMID:11804589; IDA PMID:18939958; IDA PMID:19666464; IEA; 1 more
- GBF1 (golgi brefeldin A resistant guanine nucleotide exchange factor 1): enables, IDA PMID:22573891
- ARHGAP9 (Rho GTPase activating protein 9): enables, IDA PMID:17339315

Genes annotated directly: enables, ISS (4):
- PARD3 (par-3 family cell polarity regulator)
- MYO1B (myosin IB)
- PLA2G4E (phospholipase A2 group IVE)
- GAB2 (GRB2 associated binding protein 2)

Identifier: GO:0005547
Synonyms: PIP3 binding
Parent terms: is a anion binding; is a phosphatidylinositol phosphate binding
